MGI Mammalian Phenotype 2017
Organism: Mus musculus
Source: Enrichr
Each entry lists genes associated with a phenotype.

## MP:0009343 dilated gallbladder
Genes: Gucy1b1, Cckar, Chuk, Arl3, Thbs1, Bicc1

## MP:0009350 decreased urine pH
Genes: Clcn5, Cldn16, Agtrap, Atp6v0a4, Umod, Slc4a4, Slc26a4, Slc2a9

## MP:0009351 thin hair shaft
Genes: Ppp1r13l, C8ORF44-SGK3, Acp2, Tgm3, Gsdma3

## MP:0009357 abnormal seizure response to inducing agent
Genes: Cdkl5, Nos3, Nos1, Atp1a3

## MP:0009361 abnormal primordial ovarian follicle morphology
Genes: Kit, Spo11, Adrm1, Mei4, Fst, Casp2, Tbpl2, Ahr

## MP:0009362 abnormal primary ovarian follicle morphology
Genes: Brip1, Mei4, Fst, Tbpl2, Atr

## MP:0009372 abnormal cumulus oophorus
Genes: Fmr1, Zp2, Ptx3, Zp3

## MP:0009374 absent cumulus expansion
Genes: Ptger2, Ptx3, Bmpr1b

## MP:0009375 thin zona pellucida
Genes: Ubb, C1galt1, Zp2, Zp3

## MP:0009379 abnormal foot pigmentation
Genes: Ednrb, Kitl, Myo5a, Mitf, Sox10, Mcoln3, Cbl, Lyst

## MP:0009381 abnormal prostate gland dorsolateral lobe morphology
Genes: Cdkn1b, Akap12, Pip, Acp3

## MP:0009387 abnormal epidermal pigmentation
Genes: Slc24a5, Gnaq, Myo5a

## MP:0009392 retinal gliosis
Genes: Pxdn, Adam15, Tspan12, Cacna1f, Mfsd2a, C2ORF71

## MP:0009393 abnormal resting posture
Genes: Hgs, Cntnap1, Grid2, Enpp1, Dscam, Dync1h1, Zfp521

## MP:0009394 increased uterine NK cell number
Genes: Ifngr1, Ifng, Adm, Lif, Comt

## MP:0009401 increased skeletal muscle fiber diameter
Genes: Ppp3ca, Tnnt1, Stac3, Pla2g4a, Mstn, Gas7, Myf5, Myoz1

## MP:0009410 abnormal skeletal muscle satellite cell proliferation
Genes: Foxj3, Dmd, Pomgnt1, Myf5

## MP:0009415 skeletal muscle degeneration
Genes: Des, Acvr1, Arsb, Ryr1, Hmbs, Capn3, Dmd, Large1

## MP:0009420 skeletal muscle endomysial fibrosis
Genes: Des, THUMPD3-AS1, Vcp, Lama2, Large1

## MP:0009421 increased gastrocnemius weight
Genes: Sgcb, Plin1, Inhba

## MP:0009422 decreased gastrocnemius weight
Genes: Selenon, Fst, Sacs, Zfp106, Ppargc1a, Slc4a4, Myoz1

## MP:0009426 decreased soleus weight
Genes: Apobec2, Selenon, Nfatc3, Sacs, Zfp106, Ttn, Ppargc1a

## MP:0009428 decreased tibialis anterior weight
Genes: Apobec2, Selenon, Gars1, Zfp106, Mtm1

## MP:0009432 increased fetal weight
Genes: Igf2r, Fes, Igf2, Amer1

## MP:0009433 polyovular ovarian follicle
Genes: Irs2, Dmrta1, Fshr, Camk4, Nr0b1

## MP:0009436 fragmentation of sleep/wake states
Genes: Chrnb2, Mbnl2, Cacna1b, Hcrt, Bmal1, Hcrtr2

## MP:0009441 delayed skin barrier formation
Genes: Aldh3a2, Acer1, Tgm3

## MP:0009444 ovarian follicular cyst
Genes: Cdh5, Adrm1, Hsf2, Tbpl2

## MP:0009445 osteomalacia
Genes: Phospho1, Dmp1, Snx10, Ano6, Fgf23, Phex

## MP:0009446 abnormal platelet dense granule physiology
Genes: Pdlim1, Itgb3, Rab27a, Rab27b, Prkcq, Gas6, Ranbp10

## MP:0009461 skeletal muscle hypertrophy
Genes: Trdn, Sgcg, Selenon, Mstn, Dmd, Trim55

## MP:0009476 enlarged cecum
Genes: Gucy1b1, Tmem248, Vipr1, Nr1h4

## MP:0009477 small cecum
Genes: Kit, Slc4a4, Nkx2-3

## MP:0009480 distended cecum
Genes: Lmna, Slc9a3, Gucy1b1, Kit, Slc5a1

## MP:0009481 cecum inflammation
Genes: Tgfb1, Ccr1, Il10, Prkdc, Il2rg, Il6st, Nfkb1

## MP:0009482 ileum inflammation
Genes: Fermt1, Inpp5d, Il4, Il13, Tnf, Agr2

## MP:0009485 distended ileum
Genes: Fermt1, Ret, Kit, Tlx2, Id2

## MP:0009505 abnormal mammary gland lobule morphology
Genes: Foxb1, Csf1, Brca1

## MP:0009511 distended stomach
Genes: Fermt1, Kit, Gdnf, Col4a4, Itpkb, Pdx1

## MP:0009517 abnormal salivary gland duct morphology
Genes: Ocln, Socs2, Il2ra, Marveld2, Il2

